Organism: Bos taurus
Source: Gene Ontology annotations
Aspect: biological process
Evidence codes: IBA biological aspect of ancestor; IEA electronic annotation; ISS sequence or structural similarity

Genes annotated directly (3):
- CCSAP (centriole, cilia and spindle associated protein): involved in, IBA
- DRG1 (developmentally regulated GTP binding protein 1): involved in, IEA; ISS
- HSPA1A (heat shock protein family A (Hsp70) member 1A): involved in, ISS

Genes annotated directly: involved in, IEA (10):
CHMP1B CHMP3 CHMP4A CHMP4C CHMP5 CHMP6 EML3 PLK1 TPR VPS4B

GO term: regulation of mitotic spindle assembly
Any process that modulates the frequency, rate or extent of mitotic spindle assembly.
Identifier: GO:1901673
Synonyms: regulation of spindle assembly involved in mitosis
Parent terms: is a regulation of mitotic spindle organization; is a regulation of spindle assembly
Regulates: regulates mitotic spindle assembly
